Organism: Homo sapiens
Source: miEAA, miRWalk GO mature

microRNAs (16):
hsa-miR-30a-5p, hsa-miR-17-5p, hsa-miR-215-5p, hsa-miR-744-5p, hsa-miR-200a-3p, hsa-miR-331-3p, hsa-miR-214-3p, hsa-miR-124-3p, hsa-miR-34a-5p, hsa-miR-192-5p, hsa-miR-335-5p, hsa-miR-221-3p, hsa-miR-1226-3p, hsa-miR-155-5p, hsa-miR-532-3p, hsa-miR-186-5p

microRNA set: GO0035315 hair cell differentiation
